Organism: Homo sapiens
Source: CellMarker 2.0
Tissue: Blood
Condition: normal

Marker genes (2):
- CD3D (CD3 delta subunit of T-cell receptor complex): experiment (PMID 32854757)
- CD8A (CD8 subunit alpha): experiment (PMID 32854757)

Cell type: Naive cytotoxic T cell, Blood
Papers: A systematic evaluation of single-cell RNA-sequencing imputation methods. Genome biology 2020 (PMID 32854757)
